DNAJC10 (Homo sapiens): relations recorded in MSigDB transcription factor motif sets

DNAJC10 has its expression controlled by PDX1; TEF.